# RAP1B

Organism: Homo sapiens
Source: Harmonizome dataset Pathway Commons Protein-Protein Interactions
Set type: interacting protein
Association: protein-protein associations from low-throughput or high-throughput protein-protein interaction data
Measurement: association by data aggregation

RAP1B, member of RAS oncogene family. This gene encodes a member of the RAS-like small GTP-binding protein superfamily. Members of this family regulate multiple cellular processes including cell adhesion and growth and differentiation. This protein localizes to cellular membranes and has been shown to regulate integrin-mediated cell signaling. This protein also plays a role in regulating outside-in signaling in platelets. Alternate splicing results in multiple transcript variants. Pseudogenes of this gene are found on chromosomes 3, 5, 6 and 9. [provided by RefSeq, Oct 2011] (NCBI Entrez Gene Database, 5908)

Genes (854):
A2M, AARS1, ABCE1, ABCF1, ACACA, ACAT1, ACLY, ACO2, ACOT13, ACP1, ACSM3, ACTBL2, ACTC1, ACTN4, ACTR2, ACTR3, ADAMTSL4, AFDN, AGFG1, AHNAK, AIMP2, AK2, AKR1C1, AKR7A2, ALAS1,
ALDH18A1, ALDH1B1, ALDOA, ALYREF, ANKHD1, ANKRD17, ANP32B, ANXA1, ANXA2, AP2A1, AP2A2, AP2B1, AP2M1, AP2S1, APLP1, APOBEC3C, APOE, APP, APRT, ARAP1, ARCN1, ARF1, ARF5, ARF6, ARHGEF1,
ARL2, ARPC3, ARPC4, ASNS, ATAD3A, ATP5F1A, ATP5F1B, ATP5F1C, ATP5ME, ATP5PO, ATP6V1B2, ATXN2L, BAG2, BAG6, BCAR1, BDNF, BLVRB, BMP2K, BOLA2, BRAF, BROX, BUB3, BYSL, BZW2, C1QBP,
CACYBP, CAD, CAND1, CAP1, CAPN1, CAPNS1, CAPRIN1, CAPZA1, CAPZB, CBL, CBX3, CCAR1, CCT2, CCT3, CCT4, CCT5, CCT6A, CCT7, CCT8, CD2AP, CDC42, CDH1, CDK1, CELF2, CFL1,
CHCHD3, CHD4, CHGB, CHMP2A, CHMP4B, CIRBP, CKAP5, CLIC1, CLIC2, CLIC5, CLNS1A, CLTA, CLTB, CLTC, CNBP, CNN2, CNOT1, COASY, COMT, COPA, COPB1, COPE, CORO1B, CORO1C, CPNE1,
CPSF6, CPSF7, CRK, CRKL, CSAD, CSE1L, CSNK1A1, CSNK1A1L, CSNK2A1, CSNK2B, CTNNA1, CTNNB1, CTNND1, CTSD, CTSH, CYCS, DAB2, DARS1, DAZAP1, DBN1, DDAH2, DDOST, DDX1, DDX17, DDX18,
DDX21, DDX39B, DDX3X, DDX42, DDX47, DDX5, DDX6, DECR1, DHX15, DHX16, DHX30, DIAPH1, DIMT1, DLD, DNAJB1, DNAJC7, DNM2, DNMT1, DOK4, DRG1, DVL1, DVL2, DVL3, DYNC1H1, EBNA1BP2,
ECPAS, EDC4, EEF1B2, EEF1D, EEF1E1, EEF2, EFTUD2, EIF2S1, EIF2S3, EIF3A, EIF3B, EIF3C, EIF3D, EIF3E, EIF3F, EIF3I, EIF3K, EIF3L, EIF4A1, EIF4A3, EIF4E, EIF4G1, EIF4G2, EIF4H, EIF5,
EIF5B, EIF6, ELAVL1, EMD, EMG1, ENO1, EPB41, EPN1, EPRS1, EPS15, EPS15L1, ERLIN1, ERLIN2, ESD, ESYT1, ESYT2, ETF1, FAF1, FARP2, FARSB, FASN, FAU, FBL, FDFT1, FEN1,
FERMT3, FKBP4, FLNA, FLNB, FLNC, FLOT1, FLOT2, FN1, FRS2, FRS3, FSCN1, FUBP1, FUBP3, FUS, G3BP1, G6PD, GAB1, GAB2, GALE, GALK1, GANAB, GAPDH, GAR1, GARNL3, GART,
GDI2, GDNF, GFRA1, GLRX3, GLUD1, GMPS, GNAI3, GNB1, GNB1L, GOLGA7, GP1BB, GRB2, GSTK1, GSTO1, GSTP1, GTF2B, GTPBP4, H1-4, H1-5, H2AC1, H2AZ2, H2BC11, H2BC12L, H2BC13, H3-4,
H4C6, HADHA, HBA2, HBE1, HBG1, HBG2, HBZ, HDAC1, HEATR1, HIP1, HIP1R, HK2, HMGA1, HMGB1, HMGB2, HNRNPA0, HNRNPA1, HNRNPA2B1, HNRNPA3, HNRNPAB, HNRNPC, HNRNPD, HNRNPDL, HNRNPF, HNRNPH1,
HNRNPH2, HNRNPH3, HNRNPK, HNRNPL, HNRNPM, HNRNPR, HNRNPU, HP1BP3, HRAS, HSD17B10, HSP90AA1, HSP90AB1, HSPA1B, HSPA5, HSPA8, HSPA9, HSPB1, HSPD1, HSPE1, HSPG2, IARS1, IDI1, IGF2BP1, IGF2BP2, IGF2BP3,
IGF2R, IGHG1, ILF2, ILF3, ILK, IMMT, IMPDH2, INPPL1, IPO4, IPO5, IPO7, IQGAP1, IST1, ITGA4, ITGA5, ITGAM, ITGAV, ITGB1, ITGB2, ITSN2, JUP, KANK2, KARS1, KHSRP, KIDINS220,
KIF2C, KMT2B, KPNA2, KPNB1, KRIT1, KRT1, KRT10, KRT16, KRT18, KRT19, KRT2, KRT31, KRT5, KRT6A, KRT8, KRT9, LARP1, LARS1, LASP1, LCP1, LDHA, LDHB, LGALS1, LMNA, LMNB1,
LONP1, LRBA, LRIF1, LRPPRC, LRRC59, LSM12, LSM3, LYPLA1, LYPLA2, MACF1, MACROD1, MACROH2A1, MAP3K14, MAP3K2, MAP4, MAPK1, MAPK3, MAPRE1, MARS1, MATR3, MBNL1, MCC, MCM2, MCM3, MCM4,
MCM5, MCM6, MCM7, MDH2, MDN1, MEMO1, MIF, MOGS, MOV10, MPP1, MRPL13, MRPL19, MRPL43, MRPS23, MRPS28, MRPS34, MRPS6, MRTO4, MSI2, MSN, MTHFD1, MTREX, MYBBP1A, MYH10, MYH9,
MYL12B, MYL4, MYL6, MYO18A, NAA15, NAA38, NACA, NAPA, NAPG, NARS1, NAT10, NCBP1, NDUFA2, NDUFA5, NDUFA9, NDUFS1, NDUFS3, NDUFV2, NECAP2, NHP2, NONO, NOP58, NPM1, NQO1, NSUN2,
NTPCR, NTRK2, NUCLEOLIN, NUDC, NUDT21, NUP155, NUP188, NUP205, NUP210, NUP214, NUP93, OLA1, PA2G4, PABPC1, PABPC4, PAFAH1B2, PAFAH1B3, PAICS, PAK2, PARP1, PCBP1, PCBP2, PCM1, PCMT1, PCNA,
PDAP1, PDCD10, PDCD5, PDCD6, PDCD6IP, PDHA1, PDHB, PDIA6, PDLIM5, PELP1, PES1, PFDN2, PFKL, PFKP, PFN1, PGAM5, PGK1, PHB1, PHB2, PHF5A, PHGDH, PI4KA, PICALM, PIK3CA, PIK3R1,
PIK3R2, PIN1, PIP4K2A, PIP4K2B, PIP5K1A, PIP5K1B, PIP5K1C, PKM, PLEC, PMVK, PNP, POLR1C, POLR2C, PPA1, PPIA, PPID, PPIH, PPIL1, PPP1CA, PPP1CB, PPP2CA, PPP2R1A, PPT1, PRDX1, PRDX2,
PRDX3, PRDX6, PRKACA, PRKCB, PRKDC, PRKG1, PRMT1, PRMT5, PRPF19, PRPF3, PRPF4, PRPS2, PRRC2C, PSMA1, PSMA2, PSMA3, PSMA4, PSMA5, PSMA6, PSMA7, PSMB1, PSMB2, PSMB3, PSMB5, PSMB6,
PSMC5, PSMC6, PSMD11, PSMD12, PSMD13, PSMD2, PSMD3, PSMD9, PSME3, PSMG1, PSMG2, PTBP1, PTEN, PTGES3, PTK2, PTK2B, PTPN1, PTPN11, PTPN23, PUF60, PUM1, PXN, PYCR1, PYCR2, QARS,
QKI, RAB10, RAB11B, RAB35, RAB5C, RAB7A, RAB7B, RAC1, RAC2, RACK1, RAE1, RALGDS, RALY, RAN, RANBP1, RAP1GAP, RAP1GAP2, RAP2B, RAPGEF1, RAPGEF3, RAPGEF4, RARS1, RASGRP1, RASGRP2, RASGRP3,
RASGRP4, RASSF5, RAVER1, RBBP4, RBM12, RBM14, RBM3, RBM4, RBMX, RCC1, RCC2, RET, RFC4, RGL2, RGS2, RHOA, RHOB, RHOC, RNH1, RPA1, RPA2, RPL10, RPL10A, RPL11, RPL12,
RPL13, RPL13A, RPL14, RPL15, RPL17, RPL18, RPL18A, RPL19, RPL21, RPL22, RPL23, RPL23A, RPL24, RPL26, RPL27A, RPL28, RPL29, RPL3, RPL30, RPL31, RPL35, RPL36, RPL38, RPL4, RPL5,
RPL6, RPL7, RPL7A, RPL8, RPLP0, RPLP2, RPN1, RPS10, RPS11, RPS13, RPS14, RPS15, RPS15A, RPS16, RPS18, RPS19, RPS2, RPS20, RPS21, RPS23, RPS24, RPS25, RPS26, RPS27, RPS28,
RPS3, RPS3A, RPS4X, RPS5, RPS6, RPS7, RPS8, RPS9, RPSA, RPTOR, RSL1D1, RSU1, RTCB, RTRAF, RUVBL2, S100A7, S100A8, SAR1A, SAR1B, SARS1, SART3, SCAP, SCRIB, SDCBP, SDF4,
SDHA, SDHB, SEC22B, SEC23B, SEC24C, SEC31A, SEC61B, SEPTIN11, SEPTIN2, SEPTIN7, SEPTIN9, SET, SF1, SF3A3, SF3B1, SF3B3, SFPQ, SIPA1, SLC25A1, SLC25A5, SLC2A1, SLC3A2, SLIRP, SMAP2, SMARCA5,
SMCHD1, SMURF2, SNAP23, SNAP29, SND1, SNRNP200, SNRNP70, SNRPA, SNRPA1, SNRPB, SNRPD1, SNRPD2, SNRPD3, SNRPE, SNRPF, SNU13, SNX3, SPTBN1, SRI, SRM, SRP14, SRP9, SRSF1, SRSF3, SRSF6,
SRSF9, SSB, SSBP1, SSRP1, ST13, STAT5B, STIP1, STMN1, STOM, STON2, STRAP, STX4, STXBP3, SUB1, SUPT5H, SYK, SYNCRIP, TAGLN2, TALDO1, TARDBP, TARS1, TBC1D15, TCERG1, TCP1, TFAM,
TFRC, TGM2, THOC2, TIA1, TIAL1, TK1, TKT, TLE1, TLN1, TMPO, TNPO1, TOMM34, TOP1, TOP2A, TP53, TPM3, TPR, TRAP1, TRAPPC3, TRIM28, TTC9C, TTLL12, TUBB, TUBB4B, TUBB6,
TUFM, TXN, TYMS, U2AF1, U2AF2, UBA52, UBAP2L, UBC, UBE2L3, UBE2M, UBE2N, UBE2NL, UBL5, UBR4, UCK2, UNC119, UPF1, USP15, USP39, UTP18, VAMP8, VAPA, VARS1, VASP, VAV2,
VCAM1, VCL, VCP, VDAC1, VDAC2, VIM, VPS26A, VPS28, VPS35, VTA1, WDR36, XPO1, XPO5, XRCC5, XRCC6, YARS1, YBX1, YES1, YTHDF2, YWHAB, YWHAE, YWHAG, YWHAH, YWHAQ, YWHAZ,
ZDHHC17, ZNF135, ZW10, ZYX

Link: http://www.ncbi.nlm.nih.gov/gene/5908
